Set: Variant Creutzfeldt-Jakob disease
Species: Homo sapiens
Database: Enrichr library Jensen DISEASES
Set type: genes associated with a disease
Resource: http://diseases.jensenlab.org/

Genes (16):
ACTR10, ZBTB38, CELF6, CPNE8, STMN2, MTMR7, SEL1L3, ZNF513, SPRN, ERC1, LARS1, MSMB, ZBTB18, RASA2, SSBP1, PLCXD3
